epithelium development
Danio rerio, ZFIN single-gene phenotypes, by affected structure or process

The process whose specific outcome is the progression of an epithelium over time, from its formation to the mature structure. An epithelium is a tissue that covers the internal or external surfaces of an anatomical structure.

Identifier: GO:0060429
Parent terms: is a tissue development; is a animal gross anatomical part developmental process
Child terms with annotated genes: neural plate development (13); morphogenesis of an epithelium (650); endothelium development (19); heart rudiment development (9); retinal pigment epithelium development (6); neural tube development (58); epithelial cell differentiation (114); embryonic heart tube development (387); somite development (91); renal tubule development (16); otic vesicle development (18); kidney epithelium development (29); epithelium regeneration (4)
Aspect: biological process
Further genes annotated only to more specific terms: 847

Genes whose perturbation gives this phenotype (1):
- spint1a (serine peptidase inhibitor, Kunitz type 1 a): (process quality) spint1a<hi2217Tg/hi2217Tg> ZDB-PUB-150528-2; (process quality) WT + MO2-spint1a ZDB-PUB-150528-2
